# PRKDC (protein kinase, DNA-activated, catalytic subunit)

Organism: Homo sapiens
Source: KEA3, GTEx.coexp library
Content: genes co-expressed with the kinase across GTEx samples

Co-expressed genes (300):
ABCE1, ACTL6A, ALG10, ALG10B, ALG11, ANAPC1, AQR, ARHGAP11A, ASCC3, ASPM, AURKA, BIRC5, BORA, BRCA1, BRCA2, BRIP1, BRIX1, BUB1, BUB1B, BUB3, C4orf46, C5orf34, CAD, CAPRIN1, CCDC18,
CCNA2, CCNB1, CCT5, CCT6A, CDC20, CDC23, CDC6, CDCA8, CDK1, CDK12, CDK4, CENPA, CENPE, CENPF, CENPH, CENPI, CENPK, CENPL, CEP55, CHAMP1, CHEK1, CIP2A, CKAP2, CKAP2L, CLSPN,
COPB1, CPSF2, CPSF3, CSE1L, CTR9, DARS2, DCAF13, DCUN1D5, DDIAS, DDX18, DEPDC1, DEPDC1B, DHX33, DHX9, DIAPH3, DIS3, DKC1, DLGAP5, DNAJC14, DNMT1, DSCC1, DTL, E2F7, ECT2, EFTUD2,
EIF2AK4, EIF3A, EMC1, EME1, ERCC6L, ESCO2, EXO1, EXOSC9, FAF2, FANCB, FANCI, FBXO22, FBXO5, FEN1, FIGNL1, FIP1L1, FIRRM, FOXM1, G3BP1, GARS1, GART, GINS2, GINS4, GNAS-AS1, GSTCD,
GTF2H1, GTF2H3, GTF3C3, GTPBP4, GTSE1, HASPIN, HAUS6, HDAC2, HEATR1, HELLS, HJURP, HMGA1, HMGXB4, HMMR, HNRNPF, IARS1, IGF2BP1, IGF2BP3, INTS2, INTS7, KHSRP, KIF11, KIF14, KIF18A, KIF18B,
KIF20A, KIF20B, KIF23, KIF4A, KIFC1, KNOP1, KNTC1, KPNB1, LINC00449, LINC01204, LINC01775, LMNB2, MAD2L1, MASTL, MCM10, MCM2, MCM3, MCM4, MCM6, MCM8, MED1, MELK, METTL13, MGAT2, MIS18A,
MIS18BP1, MKI67, MMS22L, MND1, MRPL3, MTDH, MTFR2, NAA15, NAT10, NCAPD2, NCAPG, NCAPG2, NCAPH, NCBP1, NDC1, NDC80, NEIL3, NIFK, NIP7, NIPA2, NOC3L, NOL11, NPM1, NPM3, NUCLEOLIN,
NUP107, NUP160, NUP205, NUP37, NUSAP1, ORC6, PAICS, PALB2, PCLAF, PCNA, PDCD11, PES1, PFAS, PGBD4, PIMREG, PLK1, PLK4, POLE2, POLH, POLQ, POLR1A, POLR1B, POLR2B, POMK, POP1,
PPAT, PRC1, PRIM1, PRPF4, PRPF40A, PRR11, PSME3, PWP1, QTRT2, RACGAP1, RAD50, RAD51, RAD51AP1, RAN, RARS1, RBM12, RECQL, RFC3, RFC4, RFWD3, RNASEH2A, RPL7L1, RRM1, RRM2, RRP1B,
RSPRY1, RUMY2, RUVBL1, SAAL1, SEC23IP, SERBP1, SF3B3, SGO1, SHCBP1, SHQ1, SKA1, SKA3, SLC16A1-AS1, SLX4IP, SMC2, SMC4, SMG8, SNAPC1, SNORD17, SNRNP40, SNRPE, SPC25, SPDL1, SRP72, SSRP1,
STIL, SUPT16H, SUZ12, SYNCRIP, TAF1A, TAF1B, TAF2, TARS1, TEX10, TFDP1, TGS1, TIPIN, TMA16, TNPO1, TNPO3, TOP2A, TOPBP1, TPX2, TRAM2, TRMT5, TSR1, TTF2, TTK, TUBB, TYMS,
ULBP3, UMPS, UTP20, VIRMA, WAPL, WDHD1, WDR12, WDR3, WDR36, WDR4, WDR43, WDR76, WRN, XRCC2, XRCC5, YME1L1, YY2, ZC3HAV1L, ZFP69B, ZNF215, ZNF492, ZNF695, ZNF724, ZSCAN20, ZWINT
